Gene set: PMC4622872 F3
Species: Homo sapiens
Database: Enrichr library PFOCR Pathways 2023
Study: PMC4622872
Set type: genes read from a pathway figure of a published paper
Resource: https://pfocr.wikipathways.org/

Genes (11):
BMI1, BRAF, CDK4, CDK6, CDKN2A, DNMT3A, DNMT3B, EZH2, HDAC1, MTOR, PRC1
